Organism: Rattus norvegicus
Source: Reactome, Enrichment Map gene sets
Note: members projected from human orthologs

Genes (3):
- Aox1 (aldehyde oxidase 1)
- Pdxk (pyridoxal kinase)
- Pnpo (pyridoxamine 5'-phosphate oxidase)

Pathway: Vitamin B6 activation to pyridoxal phosphate
Identifier: 10185813
